Disease: infertility disorder
Species: Homo sapiens
Database: GenCC gene-disease validity submissions
Identifier: MONDO:0005047

Genes (5):
- MEI4 (meiotic double-stranded break formation protein 4): strong (semidominant, PanelApp Australia) PMID:38252283
- RABL2A (RAB, member of RAS oncogene family like 2A): limited (autosomal dominant, PanelApp Australia) PMID:24825419 PMID:33075816
- RNF212B (ring finger protein 212B): moderate (autosomal recessive, PanelApp Australia) PMID:37124137
- SPATA22 (spermatogenesis associated 22): moderate (autosomal recessive, Ambry Genetics)
- SYCP3 (synaptonemal complex protein 3): moderate (autosomal dominant, PanelApp Australia) PMID:14643120 PMID:19110213
